autosomal dominant nonsyndromic deafness 10
Xenopus laevis, Alliance of Genome Resources disease annotations

An autosomal dominant nonsyndromic deafness that is characterized by postlingual onset in the third or forth decade of life with a flat or gently downsloping audioprofiles and has material basis in mutation in the EYA4 gene on chromosome 6q23.

Identifier: DOID:0110542
Synonyms: autosomal dominant deafness 10; AUTOSOMAL DOMINANT NONSYNDROMIC HEARING LOSS 10; DFNA10
Parent terms: is a autosomal dominant nonsyndromic deafness
Evidence codes: IEA electronic annotation

Associated genes (1):
- eya4.L (EYA transcriptional coactivator and phosphatase 4 L homeolog): implicated via orthology, IEA based on EYA4 (Hsa)
